Organism: Dictyostelium discoideum
Source: Gene Ontology annotations
Aspect: molecular function
Evidence codes: IBA biological aspect of ancestor; IDA direct assay; IEA electronic annotation; IGI genetic interaction

Genes annotated directly (3):
- sgkC: enables, IBA; IEA
- sgkB: enables, IDA PMID:15643073; IGI with sgkB PMID:15643073; IEA; IBA
- sgkA: enables, IDA PMID:15643073; IGI with sgkB PMID:15643073; IEA; IBA

GO term: sphingosine kinase activity
Catalysis of the reaction: a sphingoid base + ATP = a sphingoid 1-phosphate + ADP + H+.
Identifier: GO:0008481
Parent terms: is a lipid kinase activity; is a phosphotransferase activity, alcohol group as acceptor
